# cell migration involved in heart formation

Organism: Danio rerio
Source: FishEnrichr library Phenotype GeneRIF Predicted zscore
Set type: genes predicted for the term from their co-expression with genes already linked to it

Genes (76):
ahctf1, aspm, aurka, brca2, cdh1, cemip2, chd7, crb3a, ctnna1, cyp11a1.1, cyp17a1, dock1, ednraa, egfl7, ehd1b, fbxo5, fgfr1a, flii, flt4, fn1a, frem1b, gmnn, gna13a, greb1, hcfc1a,
hells, hspb7, igf2bp1, jam3b, jmjd6, kank2, kif11, kif7, lama1, lamb1a, lef1, lyve1b, meox1, musk, mustn1b, myo18ab, myod1, ncapd2, ncaph, nppb, nrarpa, nus1, pard6gb, plk1, plxnb2a.1,
prdm5, racgap1, rock2a, ror2, ruvbl2, sall4, sass6, scrib, slc2a10, smad1, smo, sox18, sox7, srgap2, stab2, sulf1, tbx5a, tcf7l1b, tmem88a, tnnt2a, tnpo2a, top2a, ubr3, urb2, yap1,
zbtb16a
